Organism: Drosophila melanogaster
Source: Gene Ontology annotations
Aspect: cellular component
Evidence codes: IBA biological aspect of ancestor; IEA electronic annotation

Genes annotated directly (3):
- Atg5 (Autophagy-related 5): is active in, IBA | located in, IEA
- Atg9 (Autophagy-related 9): located in, IEA
- Atg2 (Autophagy-related 2): located in, IEA

Genes annotated directly: is active in, IBA (8):
Aduk, Atg1, Atg12, Atg16, Atg17, Atg18a, Atg18b, CG11975

Further genes annotated to more specific terms (1):
- Atg14 (Autophagy-related 14)

GO term: phagophore assembly site membrane
A cellular membrane associated with the phagophore assembly site.
Identifier: GO:0034045
Synonyms: PAS membrane
Parent terms: is a membrane; part of phagophore assembly site
Child terms with annotated genes: extrinsic component of phagophore assembly site membrane (1)
